Disease: neurodegeneration with brain iron accumulation 5
Species: Drosophila melanogaster
Database: Alliance of Genome Resources disease annotations
Description: A neurodegeneration with brain iron accumulation that has material basis in X-linked dominant inheritance of mutation in the WDR45 gene on chromosome Xp11.23.
Identifier: DOID:0110739
Synonyms: BETA-PROPELLER PROTEIN-ASSOCIATED NEURODEGENERATION; BPAN; NBIA5; SENDA; STATIC ENCEPHALOPATHY OF CHILDHOOD WITH NEURODEGENERATION IN ADULTHOOD
Parent terms: is a X-linked dominant disease; is a neurodegeneration with brain iron accumulation
Evidence codes: IEA electronic annotation

Associated genes (2):
- Atg18a (Autophagy-related 18a): implicated via orthology, IEA based on ATG18 (Sce)
- Atg18b (Autophagy-related 18b): implicated via orthology, IEA based on ATG18 (Sce)
